# Red Blood Cell (Erythrocyte) Bone Marrow Human

Organism: Homo sapiens
Source: Enrichr library CellMarker 2024
Set type: marker genes of a cell type
Resource: http://bio-bigdata.hrbmu.edu.cn/CellMarker/

Genes (20):
- ALAS2 (5'-aminolevulinate synthase 2)
- CA1 (carbonic anhydrase 1)
- CD34 (CD34 molecule)
- CD36 (CD36 molecule (CD36 blood group))
- ENG (endoglin)
- GYPA (glycophorin A (MNS blood group))
- GYPC (glycophorin C (Gerbich blood group))
- HBA1 (hemoglobin subunit alpha 1)
- HBA2 (hemoglobin subunit alpha 2)
- HBB (hemoglobin subunit beta)
- HBD (hemoglobin subunit delta)
- HBG1 (hemoglobin subunit gamma 1)
- HBG2 (hemoglobin subunit gamma 2)
- HBM (hemoglobin subunit mu)
- HBQ1 (hemoglobin subunit theta 1)
- KIT (KIT proto-oncogene, receptor tyrosine kinase)
- RHCE (Rh blood group CcEe antigens)
- SLC4A1 (solute carrier family 4 member 1 (Diego blood group))
- TFR2 (transferrin receptor 2)
- TFRC (transferrin receptor)
